MEF2A (myocyte enhancer factor 2A)
Homo sapiens, ChEA3 tissue library, other lower GI

Content: genes co-expressed with the factor in samples of this tissue

Co-expressed genes (300):
WAC, BTBD1, SEC24B, PPP3CB, GNA13, SLC71A1, CCDC50, RYK, WDFY1, CUL3, ATG2B, TNKS2, RNF38, EFCAB14, CEP120, BICRAL, WDR26, MEX3C, UBE4A, PJA2, RANBP9, ITGB1, AFF4, TAB2, RALGAPB,
FHIP2A, ASAP2, RASA1, ANKRD28, WDR47, PDCD6IP, ATP6V1C1, SOS1, ZKSCAN8, SERINC1, GSK3B, SEPTIN10, TRAPPC11, UBQLN1, IQGAP1, POGK, MCFD2, ITPRID2, FBXO38, SLC9D1, MTMR6, FBXL3, LATS1, COG6, MAP3K7,
MCMBP, ZMYND11, CCDC6, GOLGA5, PKD2, EFR3A, PPP3R1, FOXJ3, EIF4G2, TNKS, RABEP1, JAK1, NPEPPS, WDR48, PAK2, SEL1L, HBP1, TBC1D9, PDS5A, SPART, STRN, IPO8, PRKAR1A, ZC3H7A, AGO4,
MAPK8, RAB3GAP2, HIPK1, NEK7, SS18, POLR2M, CSDE1, MARF1, PAFAH1B1, GSPT1, KIDINS220, COPB1, PICALM, RC3H2, USO1, GRSF1, OSBPL9, CSRNP2, ADAM17, MTMR1, ACTR3, DNAJC13, ZNF12, PRRC1, PAIP1,
NCKAP1, KLHL9, KCTD20, RPS6KC1, PRKCI, AP1G1, MAP2K4, TENT2, CDK19, UBE2G1, TPP2, BMPR2, UBP1, BNIP2, ZSCAN26, BIVM-ERCC5, ZC3H11A, UBE2D3, PDE8A, SLC7A6, MOSPD2, DYRK1A, ASXL2, BRAF, ANKIB1,
CUL4B, ICE1, SEPTIN2, SLC35A5, MTMR2, KCTD9, UBTD2, COG3, ATXN7, NCOA3, WDR11, ATAD1, ZFYVE9, CCSER2, OXSR1, TOR1AIP1, ZFAND5, SNX25, MED23, ADAM9, BPNT2, SMAD4, AIDA, SOS2, MARCHF7,
RB1CC1, RHOT1, SCYL2, AKT3, RB1, RAPGEF2, ARHGEF12, ABI1, ZFP28, BLTP3B, KPNA4, DESI2, ARNT, ACAP2, INPP4A, LTN1, NSF, ATE1, PLEKHA8, RAB10, MIA3, SP1, ATMIN, ATP2B4, ATF2,
RNF6, ENTPD4, YWHAQ, TRAPPC8, TMEM131, ZBTB21, DCTN4, HCFC2, UBR1, ZBTB2, SEC24D, SLC71A2, FBXW2, TBC1D23, SOCS5, KBTBD2, CDK13, EPS15, PUM2, RNF11, KLF12, EPC2, ARHGAP12, FEM1B, PIK3CA,
GNPTAB, PPP2R5C, WWP1, KIF13A, PPP6R3, PTPN11, MAPK1, XPO7, RARS2, OGT, NSMAF, SAP30L, TANC1, CDK17, CDV3, AFF1, UBR3, SPIRE1, TRPC1, SCFD1, ZBTB1, FAM20B, AKAP11, UBE2J1, TEAD1,
KIAA0232, OPA1, NCBP1, RFX7, MAP4K5, CUL2, ZBTB5, KATNAL1, TMEM47, SF3B1, CLOCK, RNF139, RELCH, ZNF45, ARHGAP21, RBM12, SEC23IP, FAM8A1, UBXN2B, MKLN1, SARAF, ZNF655, EOGT, MBNL1, CAPN7,
RAB22A, PPP4R3A, KDM3A, NUP58, RAB6A, UBE3A, PTPN12, HNRNPLL, SH3GLB1, NIPAL2, RNF150, TBCEL, SPAG9, TASOR, FAN1, ERBIN, PHF10, SYNJ1, DIXDC1, FBXW11, XPO4, ECPAS, MFN1, MAP4K3, GIT2,
CACNA2D1, C5orf22, EIF4EBP2, LEMD3, TMED8, SNX13, CAMSAP2, FBXO11, CDC42BPA, KPNA1, ZNF75D, SERINC3, FKTN, MED13, MINDY3, DIS3, RLIM, DLG1, MARCHF6, CLDND1, RCOR1, INTS8, C6orf120, ATP2A2, ZNF25
